Organism: Homo sapiens
Source: miEAA, miRTarBase mature

microRNAs (1):
hsa-miR-181a-5p

microRNA set: DCST1
